Gene list: Driver genes in NPC
Species: Homo sapiens
Database: IntOGen compendium of mutational cancer drivers
Parent terms: is a Cancer driver genes, all tumour types

Drivers (37):
- AR (androgen receptor): activating, (17% of 12 samples, ICGC_WGS_NPC_ORCA_IN_2019)
- ARID2 (AT-rich interaction domain 2): loss of function, (10% of 106 samples, ICGC_WXS_NPC_ORCA_IN_2019)
- CASP8 (caspase 8): activating, (25% of 12 samples, ICGC_WGS_NPC_ORCA_IN_2019) | loss of function, (30% of 106 samples, ICGC_WXS_NPC_ORCA_IN_2019)
- CDKN2A (cyclin dependent kinase inhibitor 2A): loss of function, (33% of 12 samples, ICGC_WGS_NPC_ORCA_IN_2019); (4% of 106 samples, ICGC_WXS_NPC_ORCA_IN_2019)
- CNTRL (centriolin): loss of function, (3% of 106 samples, ICGC_WXS_NPC_ORCA_IN_2019)
- CYLD (CYLD lysine 63 deubiquitinase): loss of function, (10% of 103 samples, OTHER_WXS_NPC_NATCOM2017)
- DSP (desmoplakin): loss of function, (5% of 106 samples, ICGC_WXS_NPC_ORCA_IN_2019)
- EP300 (EP300 lysine acetyltransferase): loss of function, (5% of 103 samples, OTHER_WXS_NPC_NATCOM2017)
- FAT1 (FAT atypical cadherin 1): loss of function, (25% of 12 samples, ICGC_WGS_NPC_ORCA_IN_2019); (31% of 106 samples, ICGC_WXS_NPC_ORCA_IN_2019)
- FBXW7 (F-box and WD repeat domain containing 7): loss of function, (3% of 103 samples, OTHER_WXS_NPC_NATCOM2017)
- HLA-A (major histocompatibility complex, class I, A): loss of function, (4% of 103 samples, OTHER_WXS_NPC_NATCOM2017)
- HRAS (HRas proto-oncogene, GTPase): activating, (10% of 106 samples, ICGC_WXS_NPC_ORCA_IN_2019)
- KAT6B (lysine acetyltransferase 6B): loss of function, (2% of 106 samples, ICGC_WXS_NPC_ORCA_IN_2019)
- KEAP1 (kelch like ECH associated protein 1): activating, (17% of 12 samples, ICGC_WGS_NPC_ORCA_IN_2019)
- KMT2C (lysine methyltransferase 2C): loss of function, (7% of 103 samples, OTHER_WXS_NPC_NATCOM2017)
- KMT2D (lysine methyltransferase 2D): loss of function, (13% of 106 samples, ICGC_WXS_NPC_ORCA_IN_2019)
- LRP1B (LDL receptor related protein 1B): activating, (17% of 12 samples, ICGC_WGS_NPC_ORCA_IN_2019)
- MYH11 (myosin heavy chain 11): loss of function, (3% of 103 samples, OTHER_WXS_NPC_NATCOM2017)
- NOTCH1 (notch receptor 1): activating, (25% of 12 samples, ICGC_WGS_NPC_ORCA_IN_2019) | loss of function, (18% of 106 samples, ICGC_WXS_NPC_ORCA_IN_2019)
- NRAS (NRAS proto-oncogene, GTPase): activating, (3% of 103 samples, OTHER_WXS_NPC_NATCOM2017)
- NSD1 (nuclear receptor binding SET domain protein 1): loss of function, (3% of 106 samples, ICGC_WXS_NPC_ORCA_IN_2019)
- NUTM2D (NUT family member 2D): activating, (3% of 106 samples, ICGC_WXS_NPC_ORCA_IN_2019)
- PIK3CA (phosphatidylinositol-4,5-bisphosphate 3-kinase catalytic subunit alpha): activating, (17% of 12 samples, ICGC_WGS_NPC_ORCA_IN_2019); (10% of 106 samples, ICGC_WXS_NPC_ORCA_IN_2019)
- PTCH1 (patched 1): activating, (17% of 12 samples, ICGC_WGS_NPC_ORCA_IN_2019)
- SPEN (spen family transcriptional repressor): loss of function, (6% of 103 samples, OTHER_WXS_NPC_NATCOM2017)
- TET1 (tet methylcytosine dioxygenase 1): loss of function, (7% of 106 samples, ICGC_WXS_NPC_ORCA_IN_2019)
- TP53 (tumor protein p53): loss of function, (75% of 12 samples, ICGC_WGS_NPC_ORCA_IN_2019); (7% of 103 samples, OTHER_WXS_NPC_NATCOM2017); 1 more
- USP9X (ubiquitin specific peptidase 9 X-linked): loss of function, (10% of 106 samples, ICGC_WXS_NPC_ORCA_IN_2019)
- ZEB1 (zinc finger E-box binding homeobox 1): activating, (3% of 103 samples, OTHER_WXS_NPC_NATCOM2017)
- ZNF331 (zinc finger protein 331): activating, (3% of 106 samples, ICGC_WXS_NPC_ORCA_IN_2019)
- ZNF521 (zinc finger protein 521): activating, (4% of 103 samples, OTHER_WXS_NPC_NATCOM2017)
- ZNF626 (zinc finger protein 626): activating, (20% of 103 samples, OTHER_WXS_NPC_NATCOM2017)
- ZNF680 (zinc finger protein 680): activating, (13% of 103 samples, OTHER_WXS_NPC_NATCOM2017)
- ZNF721 (zinc finger protein 721): activating, (15% of 103 samples, OTHER_WXS_NPC_NATCOM2017)
- ZNF780A (zinc finger protein 780A): activating, (4% of 103 samples, OTHER_WXS_NPC_NATCOM2017)
- ZNF90 (zinc finger protein 90): activating, (7% of 103 samples, OTHER_WXS_NPC_NATCOM2017)
- ZNF93 (zinc finger protein 93): activating, (14% of 103 samples, OTHER_WXS_NPC_NATCOM2017)
